# pleural ganglion

Organism: Homo sapiens
Source: Harmonizome dataset TISSUES Text-mining Tissue Protein Expression Evidence Scores
Set type: tissue
Association: protein-tissue associations from automated text-mining of biomedical literature
Measurement: association by text-mining

The pallial cavity's nerve knots are called pleural ganglia. They innerve primarily the mantle or a snail. (BRENDA Tissue and Enzyme Source Ontology, BTO_0001842)

Genes (12):
KCNK12, KCNK13, RPL4, LYPLA1, CPEB1, MGAM, SCN10A, TGFBR2, NPS, ACHE, CNR1, BCHE
